# PMC5452924 F2

Organism: Homo sapiens
Source: Enrichr library PFOCR Pathways 2023
Set type: genes read from a pathway figure of a published paper
Resource: https://pfocr.wikipathways.org/

Genes (9):
APC CDH1 EGF EGFR GSK3B HGF IQGAP1 MET WNT1

Study: PMC5452924
